Gene set: Lysosomal multienzyme complex
Species: Homo sapiens
Database: Harmonizome dataset COMPARTMENTS Text-mining Protein Localization Evidence Scores 2025
Description: A protein complex found in the lysosome that contains beta-galactosidase, cathepsin A, alpha-neuraminidase and N-acetylgalactosamine-6-sulfate sulfatase, and is involved in glycosaminoglycan catabolism. (Gene Ontology, GO_0070559)
Link: http://amigo.geneontology.org/amigo/term/GO:0070559
Set type: cellular component
Association: protein-cellular component associations from automated text-mining of biomedical literature
Measurement: association by text-mining

Genes (101):
EGFL7, CTSA, GLB1, NEU4, GALNS, NEU2, IDUA, NEU3, GM2A, HGSNAT, IDS, ANKRD44, OXT, NAGLU, SPAM1, ST3GAL2, GUSB, GNS, ST3GAL3, ERLN, ST8SIA1, LEMD1, TRAPPC2L, SFTPA2, SGSH,
EDN1, ETFA, SCPEP1, TAC1, AIMP1, AP5B1, KNG1, CES1, ARSA, AP5Z1, NAGPA, EIF2B3, NMBR, NPC2, HYCC1, LAP3, EIF2B4, MAN2C1, ITGB4, DEGS2, PYCR2, EIF2B2, SDCBP, POLR3B, CHST15,
EIF2B1, GLTP, B3GALNT1, GPNMB, B4GALNT1, CTSS, ABCG4, POLR3A, ST3GAL5, ZFYVE26, LRRC8E, NPC1, GBA2, ATP5MC2, LRRC8B, HEPACAM, LRRC8D, SUMF1, LRRC8C, SOAT2, MANBA, PLEKHA8, AGXT, WASHC5, EIF2B5,
PTK2, FZD10, CLN8, CLN6, SIGLEC7, CTSB, GJC2, SLC17A7, PHKA2, GLG1, CALU, GANAB, ST3GAL4, DNASE2, REEP1, ATP5MC3, INSR, SPG11, FA2H, HYAL2, ST8SIA4, TF, RPN1, ATP5MC1, CTSE,
DEGS1
